# NIMESULIDE

Organism: Homo sapiens
Source: Probes & Drugs

Targets (42):
- HIF1A (hypoxia inducible factor 1 subunit alpha): biochemical pActivity 5.25
- CCKAR (cholecystokinin A receptor): biochemical pActivity 5.21
- TNFSF10 (TNF superfamily member 10): modulator
- FBXO3 (F-box protein 3): biochemical pActivity 4.8
- SLC6A3 (solute carrier family 6 member 3): biochemical pActivity 4.81; cellular pActivity 4.88
- AMPC: biochemical pActivity 4.8
- AGTR1 (angiotensin II receptor type 1): biochemical pActivity 4.7
- HSD17B10 (hydroxysteroid 17-beta dehydrogenase 10): biochemical pActivity 4.4
- MLNR (motilin receptor): biochemical pActivity 4.57
- SLC6A4 (solute carrier family 6 member 4): biochemical pActivity 4.6
- SLC29A1 (solute carrier family 29 member 1 (Augustine blood group)): biochemical pActivity 4.82
- GHSR (growth hormone secretagogue receptor): biochemical pActivity 4.52
- ADORA1 (adenosine A1 receptor): biochemical pActivity 4.6
- MAPK1 (mitogen-activated protein kinase 1): biochemical pActivity 4.45
- CYP3A4 (cytochrome P450 family 3 subfamily A member 4): biochemical pActivity 4.6
- TSHR (thyroid stimulating hormone receptor): biochemical pActivity 6.05
- MAPT (microtubule associated protein tau): biochemical pActivity 4.7
- E5288_WYG016333: biochemical pActivity 4.16
- BLM (BLM RecQ like helicase): biochemical pActivity 4.1
- SLC6A19 (solute carrier family 6 member 19): inhibitor; biochemical pActivity 4.64
- FFP: biochemical pActivity 4.25
- CYP1A2 (cytochrome P450 family 1 subfamily A member 2): biochemical pActivity 4.9
- LMNA (lamin A/C): biochemical pActivity 6.9
- ADORA3 (adenosine A3 receptor): biochemical pActivity 4.6
- TBXA2R (thromboxane A2 receptor): biochemical pActivity 4.57
- CYP19A1 (cytochrome P450 family 19 subfamily A member 1): cellular pActivity 4.57
- ADORA2A (adenosine A2a receptor): biochemical pActivity 4.7
- PTGS1 (prostaglandin-endoperoxide synthase 1): inhibitor; biochemical pActivity 4.76; cellular pActivity 5.91
- LTF (lactotransferrin): inhibitor
- GLA (galactosidase alpha): biochemical pActivity 5.4
- CHRNA4 (cholinergic receptor nicotinic alpha 4 subunit): biochemical pActivity 4.68
- SLC6A2 (solute carrier family 6 member 2): biochemical pActivity 4.72
- APEX1 (apurinic/apyrimidinic endodeoxyribonuclease 1): biochemical pActivity 4.45
- MMP1 (matrix metallopeptidase 1): biochemical pActivity 4.63
- HTR2C (5-hydroxytryptamine receptor 2C): biochemical pActivity 4.58
- BDKRB2 (bradykinin receptor B2): biochemical pActivity 4.7
- MPO (myeloperoxidase): biochemical pActivity 5.68
- HPGD (15-hydroxyprostaglandin dehydrogenase): biochemical pActivity 4.5
- AVPR2 (arginine vasopressin receptor 2): biochemical pActivity 4.58
- KDM4E (lysine demethylase 4E): biochemical pActivity 4.45
- PTGS2 (prostaglandin-endoperoxide synthase 2): inhibitor; biochemical pActivity 6.22; cellular pActivity 5.24
- CYP2C9 (cytochrome P450 family 2 subfamily C member 9): biochemical pActivity 5.5
